TNF receptor-associated periodic fever syndrome (TRAPS)
Homo sapiens, Enrichr library DisGeNET

Set type: genes associated with a disease
Resource: https://www.disgenet.org

Genes (40):
CASP3, CCL2, CCL4, CCL5, CD14, CGA, CGB3, CGB5, CGB8, CORD1, CRP, CUX1, CXCL8, CYP17A1, EBI3, EPHA3, FCGR3A, FCGR3B, FST, HCLS1, HGF, HTC2, IL10, IL18R1, IL1RN,
IL2RB, IL6, KHSRP, MEFV, MSC, MVK, NFKB1, NLRP3, NOS3, PSIP1, SIGLEC7, TIMP4, TNF, TNFRSF1A, TNFRSF1B
